# mmu-miR-1191

Organism: Mus musculus
Source: Enrichr library TargetScan microRNA 2017
Set type: predicted targets of a microRNA
Resource: http://www.targetscan.org/

Genes (1907):
Aar2, Abca12, Abca8b, Abcc9, Abce1, Abi1, Abi2, Abl1, Abra, Abracl, Acbd5, Ackr3, Acsl1, Acsl4, Acsl5, Acsl6, Acvr2b, Adam15, Adam22, Adam9, Adamts14, Adamts15, Adamts18, Adamts5, Adamts1, Adamts6,
Adarb1, Adat2, Adcyap1r1, Adgra2, Adgre5, Adgrf2, Adgrl4, Adipoq, Adipor1, Adipor2, Adra1a, Adra2b, Aff4, Agap2, Agbl3, Agfg1, Agfg2, Aggf1, Agpat4, Agpat5, Agps, Ahr, Ak2, Ak3, Akap5,
Alcam, Aldh18a1, Aldh5a1, Aldh7a1, Alg2, Alms1, Ammecr1, Amot, Amotl1, Amotl2, Ampd3, Angpt2, Ank, Ankrd34c, Ankrd55, Anp32b, Anp32e, Anxa11, Ap1g1, Ap1s2, Ap3s2, Ap5m1, Apba1, Apbb2, Apc,
Aplf, Aplp2, Apold1, Apool, Appl1, Aqp11, Aqp7, Arb2a, Arel1, Arf6, Arfgap2, Arfgef2, Arhgap1, Arhgap28, Arhgap32, Arhgap35, Arhgef33, Arhgef37, Arhgef38, Arhgef7, Arid1a, Arid2, Arih1, Arl3, Arl6ip5,
Arl8a, Armc1, Armc2, Arpp21, Arsb, Arvcf, Asb1, Asb4, Asf1a, Asxl2, Atf7, Atoh7, Atosb, Atp11c, Atp1b4, Atp2b3, Atp6ap1, Atp6v1a, Atp6v1d, Atpaf1, Atxn7l1, AU040320, Azi2, B3galnt1, B3galt2,
B3gnt5, Bank1, Barx2, Bbs9, Bcap29, Bcat1, Bckdhb, Bcl11a, Bcr, Bdp1, Bean1, Bend2, Bend4, Birc3, Bloc1s6, Bmi1, Bmp3, Bmp6, Bmp7, Bmpr2, Bmx, Bnc2, Bnip2, Boc, Bora,
Bpgm, Brf2, Brip1, Brwd1, Btbd7, Btg1, Bud31, C12ORF29, C12ORF74, C14ORF177, C14ORF180, C14ORF28, C14ORF37, C14ORF39, C15ORF38-AP3S2, C15ORF39, C15ORF52, C16ORF52, C16ORF54, C18ORF54, C18ORF63, C1galt1c1, C1ORF115, C1ORF21, C1qtnf6,
C1rl, C21ORF91, C2cd4c, C2ORF73, C2ORF80, C3ORF18, C3ORF52, C3ORF62, C3ORF70, C4ORF17, C4ORF46, C5ORF42, C5ORF51, C5ORF63, C5ORF64, C6ORF62, C8ORF4, Ca13, Cachd1, Cacna1c, Cacna1e, Cacnb2, Cacnb4, Cacul1, Cadm1,
Cald1, Calhm1, Calml4, Camsap2, Camta1, Caprin1, Casp8ap2, Castor2, Casz1, Catsper2, Catsper3, Cav2, Cbl, Cbll1, Cc2d1b, Ccbe1, Ccdc112, Ccdc117, Ccdc141, Ccdc170, Ccdc181, Ccdc198, Ccdc3, Ccdc30, Ccdc69,
Ccdc73, Ccdc85a, Ccdc88c, CCL13, Ccnjl, Ccnl2, Ccser2, Ccz1, CCZ1B, Cd209a, Cd209b, Cd226, Cd34, Cd47, Cd55, Cd72, Cd99l2, Cdadc1, Cdc14a, Cdc14b, Cdc42bpb, Cdc42se1, Cdc50a, Cdcp1, Cdh1,
Cdh5, Cdh6, Cdhr1, Cdk1, Cdk10, Cdk14, Cdk2, Cdkl2, Cdkn2b, Cdon, Cebpa, Cebpg, Celf2, Celsr1, Cemip, Cenpf, Cenpo, Cep170, Cep350, Cep68, Cep78, Cep85l, Cers2, Cers6, Cfap44,
Cfap57, Cftr, Cggbp1, Cgn, Cgref1, Chchd3, Chchd7, Chd5, Chl1, Chml, Chmp5, Chrna3, Chrna4, Chrnb4, Chtf8, Chuk, Ciao1, Ciao3, Cib4, Cipc, Clasp2, Clcn3, Cldn11, Clic4, Clic5,
CLLU1, Clmn, Cmklr1, Cmpk1, Cmtm4, Cmtm6, Cnbp, Cngb3, Cnksr2, Cnn3, Cnot1, Cnot4, Cnot6l, Cnst, Cntn4, Cntnap2, Cobll1, Coil, Col10a1, Col11a1, Col12a1, Col1a1, Col24a1, Col3a1, Col4a1,
Col4a4, Col5a2, Colec12, COMMD3-BMI1, Commd9, Cops5, Coq2, Coq5, Cox11, Cplx2, Cplx4, Cpne8, Cpsf6, Cpt1a, Cramp1, Crat, Creb1, Creb5, Crebrf, Crem, CRIPAK, Cripto, Crk, Crkl, Crppa,
Cry2, Crygs, Cs, Csgalnact1, Csnk1g1, Cspg4, Csrnp2, Csrnp3, Csta1, CT62, Ctbp2, Ctbs, Ctnnd1, Cttnbp2, Cul4b, Cxadr, Cxcl10, Cxcl11, Cxcr5, Cxcr6, CXORF36, Cyb5d1, Cyld, CYP4F22, Cyp51,
Cyrib, D630045J12Rik, Daam2, Dab2ip, Dach1, Daglb, Dapp1, Dazap2, Dbx2, Dcaf10, DCAF16, Dcaf17, Dcaf7, Dclk1, Dcp1a, Dcp1b, Dcp2, Dcph1, Dctn4, Dcun1d5, Ddah1, Ddb2, Ddhd1, Ddi1, Ddx17,
Ddx52, Dennd4c, Denr, Depdc1a, Deptor, Dgkd, Dgke, Dgki, Dgkq, Dhx33, Dhx8, Diaph1, Dido1, Dip2b, Dipk1a, Dis3, Dlat, Dlc1, Dleu7, Dlg2, Dlg3, Dlg4, Dlgap2, Dmd, Dmwd,
Dnaja2, Dnajb14, Dnajb3, Dnajc18, Dnajc5, Dnajc5b, Dnajc9, Dnmt3b, Dok4, Dok6, Dph6, Dpp4, Dpp6, Dpyd, Drp2, Dsc2, Dscam, Dsel, Dstn, Dtna, Dusp16, Dusp3, Dusp6, Dync1li1, Dynlt3,
Dyrk1b, Dyrk2, E2f3, E2f6, Rho, Ecm1, Edc3, Eea1, Eeig2, Efcab3, Efcab6, Efnb3, Efr3a, Efr3b, Egfl6, Egr2, Ehd4, Ehf, Eid1, Eif1ax, Eif2ak3, Eif4e1b, Eif4e3, Eif4ebp2, Eif5,
Eif5a2, Eif5b, Elac1, Elavl1, Elf5, Elfn1, Elk4, Elmod1, Elmod2, Elovl5, Elovl7, Eml5, Eml6, Emp1, Emsy, En1, Enam, Enkur, Enpp4, Ensa, Entpd4, Eny2, Epb41l5, Epha4, Epha7,
Epm2aip1, Epn3, Erap1, Erbb3, Erbb4, Ercc6, Ereg, Ermap, Ermn, Ern1, Ero1a, Ero1b, Esam, Esco2, Espnl, Esr2, Esrp1, Esrrb, Esyt2, Etnppl, Ets1, Ets2, Evi5, Ewsr1, Exoc5,
Exoc8, Eya4, Ezh1, F2r, F2rl1, Fa2h, Fam110b, Fam131b, Fam133b, Fam135b, Fam13a, Fam167a, Fam168b, Fam199x, FAM209A, FAM209B, Fam219a, Fam76a, Fam81a, Fam8a1, Fasl, Faxc, Fbxl19, Fbxl2, Fbxl20,
Fbxl9, Fbxo11, Fbxo28, Fbxo30, Fbxo32, Fbxo44, FCGR3B, Fcgr4, Fcrla, Fgd6, Fgf13, Fgf2, Fgf23, Fgf7, Fgf9, Fgfr1op2, Fgl2, Fhip2b, Fhl1, Fibcd1, Fign, Fkbp15, Fkbp5, Fkrp, Flcn,
Fli1, Flrt1, Flrt2, Flt1, Fmn1, Fmnl3, Fmo2, Fn3krp, Fndc5, Foxj1, Foxn2, Foxn3, Foxp2, Foxp4, Fpgt, Frem1, Frmd4a, Frmd6, Frzb, Fsd1l, Fstl3, Fut9, Fxyd6, Fyco1, Rufy3, Fzd1,
Fzd7, Gab1, Gabra4, Gabrb2, Gabrg1, Gal3st3, Galnt10, Galnt15, Galnt17, Galnt4, Galp, Gan, Gask1b, Gatc, Gca, Gcm2, Gcnt2, Gcnt3, Gcsam, Gcsh, Gdap1, Gdap2, Rgs16, Gdf10, Gdf6,
Gemin2, Gemin5, Gfpt1, Gfra1, Ggact, Gid4, Gid8, Gimap4, Gja3, Gja5, Gjc1, Glra3, Gls, Glyctk, Cycs, Gm21992, Gm50487, Gmfb, Gnao1, Gnat1, Gng12, Gng2, Gng4, Golga5, Golgb1,
Golim4, Golph3, Golph3l, Gon7, Gosr2, Gpam, Gpbp1, Gpc4, Gpcpd1, Gpr158, Gpr61, Gpr85, Gpx7, Gramd1c, Grem1, Grhl2, Gria3, Gria4, Grik2, Grin2a, Gripap1, Grk3, Grpel2, Grwd1, Gsdme,
Gsk3b, Gspt1, Gtf2ird1, Gtf3c3, Gucy1a1, Guf1, Gzf1, H1f0, H2bc21, H6pd, Hacd3, Hars2, Has3, Haus3, Hbegf, Hbs1l, Hdac2, Heatr1, Heca, Hecw2, Helz2, Hemk1, Hepacam, Hepacam2, Herc4,
Hey1, Hhipl1, Hhla1, Hibch, Hip1, Hipk1, Hlcs, Hmbox1, Hmga2, Hnrnph3, Hnrnpul2, Hook1, Hoxd8, Hpcal4, Hps5, Hs2st1, Hsdl1, Hspa5, Hspa9, Hsph1, Htr2c, Hycc2, Ica1l, Icos, Id2,
Ide, Idh1, Ido1, Ids, Iffo2, Ift80, Igf1, Igf2, Igf2r, Igfbp5, Igfbp7, Igsf3, Ikzf1, Ikzf2, Ikzf4, Il10ra, Il17re, Il18r1, Il1rap, Il22ra2, Il23a, Il27, Il36g, Immp2l, Impa1,
Impg2, Incenp, Ing2, Inhbe, Inpp4a, Inpp5f, Insig1, Insl6, Ints10, Ints2, Ints6, Ip6k1, Ip6k2, Ipcef1, Ipo5, Ipo9, Iqcb1, Iqch, Iqcj, Iqgap1, Irag1, Irf2, Irx2, Isx, Itch,
Itga10, Itga2, Itga6, Itgb8, Itpr2, Jak1, Jak2, Jakmip2, Jarid2, Jmy, Jph1, Kansl3, Katna1, Katnal1, Kbtbd3, Kcna3, Kcna6, Kcnf1, Kcnip2, Kcnj10, Kcnj12, Kcnj13, Kcnj2, Kcnj5, Kcnk10,
Kcnma1, Kcnn2, Kcns1, Kcnt2, Kctd3, Kctd9, Kdelr2, Kdm6a, KIAA1324L, KIAA1755, Kif1a, Kif1b, Kif23, Kif24, Kif27, Kif2c, Kif3b, Kif6, Kit, Kitl, Klf11, Klf12, Klf2, Klf3, Klf5,
Klf9, Klhl12, Klhl15, Klhl23, Klhl24, Klhl28, Klhl3, Klhl5, Kmt2c, Kmt5a, Kpna1, Kpna3, Kpna4, Krt71, Krtap10-10, KRTAP10-6, Ksr1, Ksr2, Lair1, Lama2, Lamp1, Lamp2, Lamp3, Lap3, Larp4b,
Larp7, Lca5, Lclat1, Lcor, Ldaf1, Ldah, Ldb3, Ldlrad4, Lenep, Leng8, Lep, Letm2, Lgals8, Lgi2, Lhx1, Lhx9, Lifr, Limch1, Limd1, Limd2, Lix1l, Lmo3, Lnpk, Lnx1, Lpgat1,
Lpin2, Lpl, Lpo, Lpp, Lrat, Lratd2, Lrig1, Lrp11, Lrp2bp, Lrp4, Lrp6, Lrp8, Lrpap1, Lrpprc, Lrrc18, Lrrc19, Lrrc40, Lrrc55, Lrrc58, Lrrc7, Lrrc8b, Lrrfip2, Lrrn1, Lrrtm2, Lrrtm3,
Lrtm2, Lsm5, Ltbp2, Ltn1, LTO1, Luc7l2, Luc7l3, Luzp2, LUZP6, Ly75, Lyset, Lzic, Fez1, Lzts1, Macc1, Maf, Magt1, Malt1, Man1a2, Man2a2, Manea, Maneal, Map2k3, Map2k4, Map3k1, Map3k4,
Map9, Mapre2, Mapt, Marchf9, Marcks, Mast3, Mavs, Mbnl1, Mbnl3, Lpcat4, Mccc1, Mcf2l, Mcl1, Mcm4, Mcoln2, Mcph1, Mctp1, Mcts1, Mcur1, Mdfic, Meaf6, Mecp2, Med19, Mef2d, Megf9,
Meis2, Mest, Mettl16, Mettl25b, Mex3d, Mfap3, Mfap3l, Mgat3, Mgll, Mgst1, Mical2, Mief1, Minar1, Mindy2, Mitf, Mix23, Mkln1, Mkrn1, Mkx, Mlec, Mlf1, Mlh3, Mllt10, Mmgt1, Mmp16,
Mmp21, Mob1b, Mob4, Mocs1, Mospd2, Mpc2, Mprip, Mpzl1, Mpzl2, Mr1, Mrgbp, Mrpl17, Mrps35, Mrs2, Mrtfb, Mms19, Msantd3, MSANTD3-TMEFF1, Msx2, mt-Tp, Mtcl1, Mtdh, Mtfr1, Mthfd2, Mtmr9,
Mtpn, Mtss2, Mturn, Mtx3, Muc15, Muc6, Mucl3, Mus81, Mvb12b, Mxd1, Mxi1, Mxra8, Mybl1, Myh15, Mylk, Mynn, Myo1e, Myocd, Myod1, Myof, Myom2, Myrip, Naa16, Naa30, Naa50,
Naaa, Naaladl2, Naip1, Nalf2, Nampt, Nap1l3, Nap1l5, Napepld, Nars1, Natd1, Nav2, Nceh1, Ncoa7, Ncor1, Ncor2, Ndfip2, Ndor1, Ndrg1, Ndufaf4, Necap1, Nedd1, Nek6, Neo1, Neto1, Neurog2,
Nexmif, Nf1, Nf2, Nfia, Nfkbil1, Nfya, Ngfr, Nhlrc1, Nhlrc2, Nhlrc3, Nhs, Nicn1, Nipa1, Nkain2, Nkiras2, Nlgn1, Nlgn3, Nlk, Nln, Nlrc3, Nlrp1a, Nmnat2, Nod1, Nos1ap, Notch2,
Nox4, Npc1, Nphp1, Cnp, Nptx1, Nr2c1, Nr2c2, Nr3c1, Nr4a1, Nr4a3, Nrbf2, Nrp1, Nrxn1, Nsd2, Nsmaf, Nt5c2, Nt5e, Ntaq1, Ntm, Ntn1, Ntrk2, Nucks1, Nudt13, Nufip1, Nufip2,
Nup160, Nup37, Nup50, Nxph3, Nxph4, Ogt, Olfml2a, Onecut2, Opa1, Opcml, Opn5, Orai2, Orc3, Osbp, Osbpl11, Osbpl2, Otulin, Ovol1, Pa2g4, Pacsin2, Pafah1b1, Pah, Pak3, Pak5, Palld,
Papola, Pag1, Paqr3, Paqr8, Pard3, Pard6g, Patj, Pax1, Paxbp1, Paxip1, PBOV1, Pbx2, Pcdh1, Pcdh11x, PCDH11Y, Pcdh15, Pcdh17, Pcdh20, Pcdha1, Pcdha10, Pcdha11, Pcdha12, Pcdha2, Pcdha3, Pcdha4,
Pcdha5, Pcdha6, Pcdha7, Pcdha8, Pcdha9, Pcdhac1, Pcdhac2, Pcgf5, Pcgf6, Pcnp, Pcsk2, Pcsk5, Pdcd1lg2, Pdcd2, Pdcd6ip, Pde10a, Pde11a, Pde1a, Pde3a, Pde4d, Pde6d, Pde7a, Pde7b, Pdik1l, Pdp2,
Peak1, Pex2, Pfkfb2, Pgap1, Pgpep1, Phc3, Phf1, Phf12, Phf14, Phf19, Phf20l1, Phf24, Phip, Phka1, Phlda1, Phlda3, Phlpp2, Phtf2, Pi15, Pi4k2b, Pias1, Picalm, Pigh, Pik3c2a, Pik3cg,
Pik3r1, Pik3r3, Pikfyve, Pin4, Pink1, Pip4k2a, Pip4p2, Pip5k1b, Pirt, Piwil1, Pja2, Pkdcc, Pkhd1l1, Pkia, Pkn2, Plaat5, Plag1, Plcb4, Plcxd3, Pld5, Plek, Plek2, Plekha1, Plekhb2, Plekhh1,
Plekhn1, Plp1, Pls1, Plxdc2, Plxna4, Plxnd1, Pm20d1, Pnisr, Pnma1, Pnrc2, POC1B-GALNT4, Pogk, Poglut3, Poldip2, Polr2c, Polr3b, Pon2, Pop4, Pot1a, Pou2f1, Ppara, Ppargc1a, Ppargc1b, Ppat, Ppfia4,
Ppig, Ppm1a, Ppm1h, Ppm1k, Ppp1r1a, Ppp1r1b, Ppp1r2, Ppp1r8, Ppp1r9a, Ppp2r3a, Ppp2r5b, Ppp4r2, Ppp4r4, Ppp6r3, Ppt1, PQLC2L, Prdm16, Primpol, Prkaa2, Prkar2a, Prkca, Prkcb, Prkce, Prkcg, Prkci,
Prlr, Prmt6, Pros1, Prpf3, Prpf38b, Prpf40a, Prps2, Prr14l, Prr29, Prrc2b, Prss23, Psd3, Ptbp3, Ptcd2, Ptchd1, Ptges2, Ptgfr, Ptgr3, Ptgs1, Ptk7, Ptp4a2, Ptpn11, Ptpn12, Ptpn14, Ptpn2,
Ptpn20, Ptpra, Ptprb, Ptprc, Ptprf, Ptprt, Ptrh2, Pura, Pwwp2a, Pwwp3b, Pmp22, Pyroxd1, Qki, Rab11fip1, Rab11fip2, Rab14, Rab18, Rab24, Rab27a, Rab33b, Rab3b, Rab3gap1, Rab42, Rab8b, Rabep1,
Rabl3, Rad21, Rag1, Rai14, Rala, Ralgapa2, Ran, Ranbp6, Rap2b, Rapgef5, Raph1, Rasal2, Rassf2, Rassf8, Rb1, Rb1cc1, Rbak, Rbbp9, Rbfox2, Rbm12b1, Rbm14, Rbm4, Rbm41, Rbm45, Rbms3,
Rbpjl, Rbpms, Rbsn, Rcan2, Rcc1, Rd3, Rdh10, Rdh11, Reep1, Reep5, Reps2, Rerg, Rest, Retreg1, Rev3l, Rffl, Rfpl4b, Rfx4, Rfx7, Rgs7bp, Rhob, Ribc1, Rictor, Rilpl1, Rimkla,
Rims2, Rin2, Rlbp1, Rlim, Rmnd5a, Rnasel, Rnf115, Rnf125, Rnf13, Rnf138, Rnf180, Rnf2, Rnf213, Rnf224, Rnf7, Rnmt, Rora, Rorc, Rpa1, Rpe, Rpgrip1l, Rph3a, Rpl12, Rpl23a, Rpp30,
Rprd1a, Rps6ka6, Rps6kc1, Rrad, Rragd, Rrn3, Rsbn1, Rtcb, Rtl5, Rubcn, Rundc3b, Rwdd3, Rybp, S100pbp, S1pr1, Sall3, Samd12, Samd5, Sar1b, Saxo6, Scaf11, Scai, Scamp5, Sccpdh, Scml2,
Scn3a, Scn4a, Scn7a, Scn9a, Scube1, Scube2, Sdc1, Sdf2l1, Sdhd, Sdk2, Sec24a, Sec31a, Sec63, Sel1l, Sele, Sema3c, Sema3d, Sema3g, Sema4b, Sema5a, Senp5, Senp6, Sephs2, Septin6, Serbp1,
Serinc2, Serpinb5, Sertad2, Sertm1, Setbp1, Setd7, SETD9, Sf3b1, Sf3b3, Sfrp1, Sfxn1, Sgcd, Sgpl1, Sgsm2, Sh2d1a, Sh3bgrl2, Sh3bp2, Sh3gl1, Sh3glb1, Sh3pxd2a, Sh3rf1, Sh3tc2, Shc1, Shc3, Shisa6,
Shq1, Shroom2, Shroom4, Shtn1, SI, Sigmar1, Sik2, Six1, Six4, Slc10a2, Slc10a7, Slc12a2, Slc12a6, Slc14a1, Slc15a1, Slc15a2, Slc17a8, Slc1a2, Slc1a3, Slc22a23, Slc22a5, Slc23a1, Slc23a3, Slc24a2, Gda,
Slc25a27, Slc25a30, Slc25a34, Slc25a4, Slc25a53, Slc26a9, Slc27a2, Slc28a3, Slc2a12, Slc2a8, Slc2a9, Slc30a5, Slc30a7, Slc35b3, Slc35b4, Slc35e2, SLC35E2B, Slc35f1, Slc37a2, Slc37a3, Slc38a1, Slc38a4, Slc38a6, Slc39a14, Slc39a9,
Slc41a1, Slc44a4, Slc48a1, Slc4a4, Slc4a7, Rft1, Slc5a3, Slc6a4, Slc72a1, Slc7a11, Slc7a14, Slc7a1, Slc7a2, Slc7a6, SLCO1A2, Slco3a1, Slco4c1, Slfnl1, Smad4, Smarcc1, Smc1a, Smchd1, Smcp, Smurf2, Smyd4, Smyd5,
Snap29, Sntb1, Sntb2, Snx1, Snx13, Snx14, Socs4, Socs5, Sorbs1, Sorcs1, Sorcs2, Sorcs3, Sord, Sorl1, Sort1, Sos1, Sowahd, Sox11, Sox4, Sox9, Sp1, Sp8, Spag6, Spef2, Sphkap,
Spire1, Spock1, Spock3, Spopl, Spry3, Spsb1, Spsb4, Sptan1, Sptlc2, Sptssa, Srbd1, Srek1, Srgap1, Srgap2, Srgap3, Sri, Srpk1, Srpra, Srsf4, Ssh2, Sspn, Ssx2ip, SSX3, SSX4, SSX4B,
St3gal1, St6gal2, St8sia3, St8sia4, Stard9, Stau1, Stbd1, Steap4, Stk38, Stk39, Stn1, Strbp, Stx16, Stx17, Stx3, Sub1, Sybu, Sync, Syncrip, Syne2, Synj1, Synm, Synpo2, Syt2, Syt4,
Syt9, Sytl2, Sytl5, Tab1, Tafa1, Tafa2, Tagap, Taok1, Tbc1d1, Tbc1d12, Tbc1d23, Tbc1d30, Tbc1d8b, Tbl1x, Tbl1xr1, Tbl2, Tbx18, Tceal1, Tceanc, Tcf12, Tcf15, Tcf4, Tdrd1, Tef, Tenm2,
Tenm4, Tet2, Tex15, Tex2, Tex22, Tfap2a, Tfb1m, Tfcp2l1, Tfec, Tfg, Tgds, Tgfa, Tgfbr1, Tgfbr3, Thap1, Thrb, Thsd4, Thsd7a, Timp2, Tiparp, Tipin, Tktl1, Tlcd4, Tln2, Tlr4,
Tlx2, Tm4sf20, Tm7sf3, Tm9sf3, Tmcc1, Tmed5, Tmeff1, Tmem106b, Tmem120b, Tmem123, Tmem130, Tmem135, Tmem141, Tmem156, Tmem164, Tmem167, Tmem170b, Tmem181a, Tmem203, Tmem220, Tmem237, Tmem245, Tmem255a, Tmem33, Tmem43,
Tmem50b, Tmod2, Tmpo, Tmtc1, Tmtc3, Tmx3, Tmx4, Tnfrsf11b, Tnfrsf8, Tnfrsf9, Tnfsf11, Tnfsf13, Tnfsfm13, Tnik, Tnp2, Tnpo1, Tnrc6b, Tns3, Tomm20, Top2a, Tor1aip2, TP63, TPD52L3, Tppp, Traf3,
Traf3ip3, Trak1, Tram1, Trat1, Tril, Trim13, Trim2, Trim23, Trim33, Trim35, Trim7, Trio, Triqk, Trit1, Trmt9b, Trps1, Tsc1, Tsc22d3, Tsku, Tspan15, Tspan18, Tspan2, Tspan3, Tspyl1, Ttc7,
Ttc9, Ttpa, Ttpal, Tubb1, Tulp4, Tut4, Txlng, Txnrd1, Ubash3b, Ube2d4, Ube2f, Ube2h, Ube2j1, Ube2v2, Ube2w, Ube2z, Ube3b, Ube4a, Ubn2, Ubqln4, Ufsp2, Uhmk1, Ulk2, Ulk3, Unc13b,
Unc5d, Unc80, Upp1, Uprt, Urm1, Usp14, Usp25, Usp32, Usp40, Usp47, Usp48, Usp51, Usp53, USP6, Usp9x, Utp15, Uty, Vapa, Vash1, Vasn, Vav2, Vcpip1, Vezt, Vipr1, Vipr2,
Vopp1, Vps13c, Vps13d, Vps33a, Vps37a, Vps53, Vsig10, Vsir, Vti1a, Wars2, Wasf2, Washc4, Wbp2nl, Wdcp, Wdfy3, Wdhd1, Wdr20, Wdr35, Wdr37, Wdr47, Wdr7, Wdr72, Wee2, Wnk3, Wnt11,
Wnt16, Wnt5a, Wt1, Wtap, Wwc2, Xiap, Xk, Xpc, Xpo4, Rad51, Xrn1, Xylt1, Yaf2, Yap1, Yeats4, Yipf6, Ylpm1, Ypel2, Ywhag, Zbtb11, Zbtb14, Zbtb16, Zbtb33, Zbtb34, Zbtb8b,
Zc2hc1a, Zc3h12d, Zc3h13, Zcchc24, Zcchc4, Zdhhc15, Zdhhc21, Zdhhc3, Zdhhc9, Zeb2, Zfhx4, Zfp14, Zfp148, Zfp202, Zfp3, Zfp318, Zfp329, Zfp410, Zfp422, Zfp423, Zfp445, Zfp518b, Zfp521, Zfp609, Zfp62,
Zfp652, Zfp655, Zfp691, Zfp704, Zfp706, Zfp746, Zfp770, Zfp82, Zfp90, Zfp91, Zhx2, Zkscan1, Zkscan3, Zkscan7, Zkscan8, Zmym2, Zmym4, ZNF384, ZNF483, ZNF572, ZNF606, ZNF674, ZNF780B, Zscan29, Zswim5,
Zxda, Zxdc, Zzef1
